# intestine (part 3 of 9)

Organism: Caenorhabditis elegans
Source: WormBase anatomy annotations
Further genes annotated only to more specific terms: 619

A chain of very large cuboidal cells forming a wide central lumen in which food arrives from the posterior pharynx, is digested, and from which waste products proceed to the rectum.  Intestinal rings form in groups of two and four cells surrounding the common lumen; thus the epithelium is only one cell deep at any point, with neighboring cells firmly secured to their neighbors by apical adherens junctions.  These cells have very large nuclei and many large vacuoles, yolk granules, and other inclusions; the latter increase in number and electron density as the animal ages.

Genes expressed here, continued:
- bar-1: partial, WBPaper00032331
- acp-2: WBPaper00041802 | enriched, WBPaper00029359
- F26A1.8: WBPaper00006525 | enriched, WBPaper00029359 | partial, WBPaper00006525
- tmem-135: WBPaper00006525; WBPaper00037872 | enriched, WBPaper00037950; WBPaper00040985; WBPaper00051039
- C17F4.7: enriched, WBPaper00037950; WBPaper00051039; WBPaper00061651; 1 more
- cest-10: enriched, WBPaper00049334; WBPaper00051039; WBPaper00061340
- daf-16: WBPaper00002914; WBPaper00027062; WBPaper00045283; 3 more | enriched, WBPaper00026980; WBPaper00040985
- clec-60: WBPaper00027722; WBPaper00032331
- rpl-10L: WBPaper00005281; WBPaper00006525 | enriched, WBPaper00029359
- lst-1: WBPaper00006194
- lsy-2 (Zinc finger protein lsy-2): enriched, WBPaper00040985 | partial, WBPaper00029055
- C13A10.1: enriched, WBPaper00037950; WBPaper00040985; WBPaper00050990; 1 more
- C07D8.6: enriched, WBPaper00026980; WBPaper00028802; WBPaper00037950
- vab-10 (Calponin-homology (CH) domain-containing protein;GAR domain-containing protein;Microtubule-actin cross-linking factor 1;Nesprin-1;Spectrin beta chain): WBPaper00061648
- cest-31: WBPaper00006525 | enriched, WBPaper00049334; WBPaper00050990; WBPaper00051039; 1 more
- sod-3 (Superoxide dismutase): WBPaper00027639; WBPaper00041915; WBPaper00048645 | enriched, WBPaper00050990
- ptrn-1: WBPaper00048540
- zip-10: WBPaper00054192 | enriched, WBPaper00026980; WBPaper00037950; WBPaper00040985; 3 more | partial, WBPaper00029055 | uncertain, WBPaper00029226
- daf-41 (Co-chaperone protein daf-41): WBPaper00046600 | enriched, WBPaper00026980
- cdc-48.2: WBPaper00006474
- gly-14: WBPaper00003352
- kgb-1: WBPaper00046151; WBPaper00055168; WBPaper00055423 | enriched, WBPaper00026980
- pek-1: WBPaper00026830
- mtl-1: WBPaper00001688; WBPaper00024351; WBPaper00040808; 1 more | enriched, WBPaper00026980; WBPaper00037950; WBPaper00040985; 3 more
- mcm-7: enriched, WBPaper00029359 | partial, WBPaper00006525
- nog-1: WBPaper00044873
- wdr-46 (WD repeat-containing protein 46): WBPaper00040627 | enriched, WBPaper00050990
- lys-6: enriched, WBPaper00026980; WBPaper00049334; WBPaper00050990; 1 more
- klf-2: WBPaper00050895
- gly-19: WBPaper00005030 | enriched, WBPaper00037950; WBPaper00040985; WBPaper00050990; 1 more
- R09H10.3: enriched, WBPaper00026980; WBPaper00037950; WBPaper00049334; 4 more
- emb-9: WBPaper00002813; WBPaper00056581 | enriched, WBPaper00029359
- F28F5.6: WBPaper00006525 | enriched, WBPaper00029359; WBPaper00037950; WBPaper00051039
- cyp-35A2: WBPaper00004966; WBPaper00031939; WBPaper00037704 | enriched, WBPaper00028802; WBPaper00037950; WBPaper00049334; 2 more
- asp-14: enriched, WBPaper00028802; WBPaper00051039; WBPaper00065841
- rps-25 (Small ribosomal subunit protein eS25): enriched, WBPaper00026980; WBPaper00061651
- vpat-1: WBPaper00006525 | enriched, WBPaper00029359; WBPaper00050990
- sqst-2 (ZZ-type domain-containing protein): enriched, WBPaper00037950; WBPaper00050990; WBPaper00051039; 1 more
- ugt-25: enriched, WBPaper00026980; WBPaper00061340
- nhr-42: WBPaper00041419; WBPaper00029055 | enriched, WBPaper00046338; WBPaper00050990
- klo-2: WBPaper00037943 | enriched, WBPaper00051039; WBPaper00051245
- ampd-1 (AMP deaminase): WBPaper00006525 | enriched, WBPaper00026980; WBPaper00028802; WBPaper00029359; 2 more
- ldp-1: WBPaper00006525 | enriched, WBPaper00029359 | partial, WBPaper00006525
- spp-4: enriched, WBPaper00026980; WBPaper00037950; WBPaper00040985; 4 more
- Y46D2A.2: enriched, WBPaper00037950; WBPaper00049334; WBPaper00051039; 1 more
- lpr-4: enriched, WBPaper00040985; WBPaper00049334
- cgt-3: WBPaper00006525; WBPaper00028914; WBPaper00032934 | enriched, WBPaper00040985
- F53H8.3: enriched, WBPaper00037950; WBPaper00040985; WBPaper00051039; 2 more
- twk-46: enriched, WBPaper00040985; WBPaper00050990; WBPaper00051039; 1 more
- exl-1: WBPaper00006263; WBPaper00027655 | enriched, WBPaper00026980
- ZK550.6: WBPaper00029055 | enriched, WBPaper00037950; WBPaper00051039; WBPaper00061340; 1 more
- egl-15: WBPaper00005281 | enriched, WBPaper00029359
- odd-1 (Protein odd-skipped-related 1): WBPaper00006353 | enriched, WBPaper00037950; WBPaper00051039; WBPaper00061340 | partial, WBPaper00029055
- ddl-1: WBPaper00040689 | enriched, WBPaper00026980
- R07E3.1: enriched, WBPaper00026980; WBPaper00028802; WBPaper00037950; 4 more
- mbl-1: enriched, WBPaper00040985; WBPaper00046338
- btb-17: enriched, WBPaper00037950; WBPaper00049334; WBPaper00050990; 1 more
- golg-2: WBPaper00044287 | enriched, WBPaper00040985
- F08F8.7: WBPaper00006525 | enriched, WBPaper00029359; WBPaper00037950
- nonu-1: WBPaper00006525 | enriched, WBPaper00029359; WBPaper00050990
- tre-3: WBPaper00006525 | enriched, WBPaper00037950; WBPaper00051039 | partial, WBPaper00006525
- rnr-2: WBPaper00006525 | enriched, WBPaper00051245
- bltp-3B: WBPaper00006525 | enriched, WBPaper00026980; WBPaper00029359; WBPaper00050990
- atp-1 (ATP synthase subunit alpha, mitochondrial): WBPaper00006525; WBPaper00055104 | enriched, WBPaper00061651
- PDB1.1: enriched, WBPaper00026980; WBPaper00037950; WBPaper00049334; 1 more
- phb-2: WBPaper00035277
- egl-4 (cGMP-dependent protein kinase;cGMP-dependent protein kinase egl-4): WBPaper00006525; WBPaper00004562; WBPaper00005774
- ppfr-1: WBPaper00036050
- dyrb-1: WBPaper00039784
- twk-40: WBPaper00066958
- gem-4: WBPaper00006177 | enriched, WBPaper00050990
- magu-2: enriched, WBPaper00029359 | partial, WBPaper00059621
- rpn-7: WBPaper00006525; WBPaper00049177
- cln-3.1: WBPaper00006525 | enriched, WBPaper00029359; WBPaper00037950; WBPaper00050990; 1 more
- skr-10 (Skp1-related protein): partial, WBPaper00005128
- F55G11.7: WBPaper00029438 | enriched, WBPaper00037950
- C49C3.9: enriched, WBPaper00026980; WBPaper00049334; WBPaper00050990; 2 more
- acdh-2: WBPaper00036254; WBPaper00048645
- pam-1: partial, WBPaper00006165
- mrp-4: WBPaper00006525; WBPaper00028447; WBPaper00031119 | enriched, WBPaper00026980; WBPaper00037950; WBPaper00061340
- cbp-3: enriched, WBPaper00026980; WBPaper00037950; WBPaper00051039; 2 more
- far-3: WBPaper00006525; WBPaper00032031 | enriched, WBPaper00026980
- chc-1 (putative clathrin heavy chain 1): WBPaper00041026 | enriched, WBPaper00026980
- cgt-1 (Ceramide glucosyltransferase 1): WBPaper00032934; WBPaper00038174 | enriched, WBPaper00037950
- E04F6.15: enriched, WBPaper00026980; WBPaper00037950; WBPaper00049334; 2 more
- kin-9: WBPaper00064287
- unc-11 (Phosphatidylinositol-binding clathrin assembly protein unc-11): WBPaper00003600
- mfsd-6 (Major facilitator superfamily associated domain-containing protein): uncertain, WBPaper00046944
- swsn-4: WBPaper00006525 | enriched, WBPaper00026980; WBPaper00029359 | partial, WBPaper00006525
- rbpl-1: WBPaper00042183
- acs-5: WBPaper00031914; WBPaper00031915 | enriched, WBPaper00026980; WBPaper00037950; WBPaper00051039
- haf-7: WBPaper00006525; WBPaper00024561
- drd-1: WBPaper00006525 | enriched, WBPaper00026980; WBPaper00040985; WBPaper00049334; 2 more
- grd-16: WBPaper00006525; WBPaper00028754
- arr-1: WBPaper00006525 | enriched, WBPaper00040985; WBPaper00050990
- glc-1: WBPaper00040740 | enriched, WBPaper00037950; WBPaper00051039
- cdr-2: enriched, WBPaper00037950; WBPaper00049334; WBPaper00050990; 1 more
- gad-3: enriched, WBPaper00049334; WBPaper00050990; WBPaper00051039; 1 more
- lin-48: WBPaper00004826
- ref-1: partial, WBPaper00025235
- dhs-28: WBPaper00033435; WBPaper00066633 | enriched, WBPaper00026980; WBPaper00028802; WBPaper00037950; 2 more
- sca-1: WBPaper00004979 | enriched, WBPaper00029359; WBPaper00040985
- F13H10.3: enriched, WBPaper00050990; WBPaper00051245
- ced-10: WBPaper00005004
- ztf-7: WBPaper00006525; WBPaper00041419 | enriched, WBPaper00029359
- Y54G2A.52: enriched, WBPaper00037950; WBPaper00049334; WBPaper00051039; 1 more
- mocs-1: WBPaper00053424 | enriched, WBPaper00040985; WBPaper00050990
- pst-1: enriched, WBPaper00050990 | uncertain, WBPaper00035477
- mstr-1: WBPaper00006525; WBPaper00038444 | enriched, WBPaper00029359
- sacm-1L: WBPaper00044381
- arl-8: WBPaper00006525; WBPaper00036285
- F48D6.4: enriched, WBPaper00026980; WBPaper00037950; WBPaper00040985; 4 more
- rad-8: WBPaper00040163
- clec-218 (C-type lectin domain-containing protein): enriched, WBPaper00037950; WBPaper00049334; WBPaper00050990; 1 more
- kin-18: WBPaper00006525; WBPaper00005033
- ard-1 (3-hydroxyacyl-CoA dehydrogenase;3-hydroxyacyl-CoA dehydrogenase type-2): WBPaper00031914; WBPaper00031915 | enriched, WBPaper00026980
- F35D11.3: WBPaper00006525 | enriched, WBPaper00026980; WBPaper00037950; WBPaper00050990
- ZK973.11: WBPaper00006525 | enriched, WBPaper00026980; WBPaper00050990
- col-130: WBPaper00027758
- C33A12.3: WBPaper00006525 | enriched, WBPaper00029359; WBPaper00051245
- sqst-1: WBPaper00006525; WBPaper00045675
- faah-3: enriched, WBPaper00037950; WBPaper00049334; WBPaper00050990; 1 more
- xrep-4: WBPaper00050963
- C18E9.9: enriched, WBPaper00026980; WBPaper00037950; WBPaper00040985; 3 more
- cts-1 (putative citrate synthase, mitochondrial): WBPaper00006525 | enriched, WBPaper00028802; WBPaper00029359
- tbx-39: enriched, WBPaper00040985 | partial, WBPaper00029055
- pgp-13: WBPaper00028961 | partial, WBPaper00024561
- daf-9: WBPaper00032266 | enriched, WBPaper00050990
- mccc-1 (Methylcrotonoyl-CoA carboxylase subunit alpha, mitochondrial): WBPaper00006525 | enriched, WBPaper00026980; WBPaper00029359
- nob-1: WBPaper00029055 | enriched, WBPaper00040985; WBPaper00046338; WBPaper00050990
- F56A8.3 (Disease resistance R13L4/SHOC-2-like LRR domain-containing protein;uncharacterized protein): WBPaper00044287; WBPaper00046695
- nhr-80: WBPaper00003754; WBPaper00038251 | enriched, WBPaper00026980; WBPaper00037950; WBPaper00046338; 2 more
- cah-2: WBPaper00040634
- pdi-3: WBPaper00005704
- gst-38: WBPaper00006525; WBPaper00031184 | enriched, WBPaper00026980; WBPaper00037950; WBPaper00049334; 1 more
- cccp-1: WBPaper00045066 | enriched, WBPaper00050990; WBPaper00051039
- maa-1: WBPaper00028338 | enriched, WBPaper00026980; WBPaper00037950; WBPaper00051039; 1 more
- tba-1: WBPaper00002176; WBPaper00050344
- nlp-29: WBPaper00004975 | enriched, WBPaper00026980; WBPaper00037950
- srh-211: uncertain, WBPaper00053510
- hrg-7: WBPaper00051344 | enriched, WBPaper00026980; WBPaper00028802; WBPaper00037950; 3 more
- daf-1 (Cell surface receptor daf-1): WBPaper00055330 | enriched, WBPaper00040985 | partial, WBPaper00004282
- C14A4.6: enriched, WBPaper00026980; WBPaper00037950; WBPaper00051039; 1 more
- tdp-1 (Tar DNA-binding protein homolog 1): WBPaper00041295
- unc-16: WBPaper00005014 | enriched, WBPaper00026980
- pin-2: enriched, WBPaper00037950; WBPaper00050990; WBPaper00051039; 1 more
- ebp-2: uncertain, WBPaper00036040
- inx-3: WBPaper00005835; WBPaper00034741
- fkb-6: partial, WBPaper00030836
- fkh-7: WBPaper00042262 | uncertain, WBPaper00042262
- scd-1: WBPaper00006525 | enriched, WBPaper00026980; WBPaper00029359; WBPaper00040985
- elo-2: WBPaper00005728 | enriched, WBPaper00026980; WBPaper00040985; WBPaper00051039
- F48G7.5: enriched, WBPaper00037950; WBPaper00040985; WBPaper00049334
- F36A2.7: WBPaper00036040 | enriched, WBPaper00026980
- let-765: WBPaper00036029
- F42A10.6: WBPaper00006525; WBPaper00028802 | enriched, WBPaper00028802; WBPaper00029359; WBPaper00037950; 2 more
- cle-1: WBPaper00004615
- acs-4: WBPaper00031914; WBPaper00031915; WBPaper00046981
- ubl-5: WBPaper00027723 | partial, WBPaper00052970
- ins-33: WBPaper00045617 | enriched, WBPaper00037950; WBPaper00040985 | partial, WBPaper00042184
- clpp-1: WBPaper00026980 | enriched, WBPaper00026980; WBPaper00029359
- hrg-11.2: enriched, WBPaper00037950; WBPaper00049334; WBPaper00051039; 1 more
- ZK185.2: enriched, WBPaper00040985; WBPaper00051039; WBPaper00061340
- aakb-1: WBPaper00006525; WBPaper00044832
- cyp-35D1: enriched, WBPaper00049334; WBPaper00051039; WBPaper00061340
- ten-1: WBPaper00025239; WBPaper00036313
- slr-2: WBPaper00031832
- nhr-47: WBPaper00006525 | enriched, WBPaper00046338
- agxt-1: WBPaper00006525 | enriched, WBPaper00026980; WBPaper00029359; WBPaper00037950
- C53D6.11: enriched, WBPaper00037950; WBPaper00049334; WBPaper00050990; 1 more
- nlp-9: WBPaper00004975; WBPaper00030839
- pfn-2: WBPaper00006525; WBPaper00026958 | enriched, WBPaper00026980
- nhr-210: enriched, WBPaper00026980; WBPaper00046338; WBPaper00050990; 1 more
- clec-4: WBPaper00061236 | enriched, WBPaper00037950; WBPaper00049334; WBPaper00050990; 1 more | partial, WBPaper00061236
- trxr-2: WBPaper00006525; WBPaper00040582; WBPaper00041336
- cest-4: enriched, WBPaper00037950; WBPaper00049334; WBPaper00050990; 1 more
- rpl-17: WBPaper00006525 | enriched, WBPaper00026980; WBPaper00061651
- ctnb-1: enriched, WBPaper00050990 | partial, WBPaper00029055
- D1054.8: enriched, WBPaper00026980; WBPaper00037950; WBPaper00050990; 1 more
- nlp-21: WBPaper00004975; WBPaper00030839 | enriched, WBPaper00026980
- F22H10.3: enriched, WBPaper00026980; WBPaper00049334; WBPaper00051039; 2 more
- wht-1: WBPaper00006525 | enriched, WBPaper00029359; WBPaper00040985; WBPaper00061340
- gsto-1: WBPaper00031042 | enriched, WBPaper00026980; WBPaper00050990
- ttc-39B: enriched, WBPaper00037950; WBPaper00049334; WBPaper00050990; 1 more
- dnj-20: WBPaper00006525 | enriched, WBPaper00026980; WBPaper00040985
- did-2: WBPaper00026667 | enriched, WBPaper00026980
- nhr-153: WBPaper00036257 | enriched, WBPaper00037950; WBPaper00046338; WBPaper00051039
- nspg-7.1: enriched, WBPaper00026980; WBPaper00037950; WBPaper00051039; 1 more
- pud-4: enriched, WBPaper00028802; WBPaper00037950; WBPaper00051245; 1 more | uncertain, WBPaper00042533
- F01D4.5: WBPaper00056718 | enriched, WBPaper00026980; WBPaper00050990
- sumv-1: WBPaper00045315 | enriched, WBPaper00026980
- F31F7.1: enriched, WBPaper00026980; WBPaper00040985; WBPaper00051039; 1 more
- alfa-1: WBPaper00054449 | enriched, WBPaper00050990
- cpr-8: enriched, WBPaper00037950; WBPaper00049334; WBPaper00050990; 1 more
- skr-2: WBPaper00005128
- ugt-61 (UDP-glucuronosyltransferase): WBPaper00006525 | enriched, WBPaper00026980; WBPaper00051039
- ZC449.7: enriched, WBPaper00037950; WBPaper00050990; WBPaper00051039; 1 more
- mul-1: enriched, WBPaper00037950; WBPaper00049334; WBPaper00050990; 1 more
- fut-2: enriched, WBPaper00037950; WBPaper00050990; WBPaper00061340
- nuc-1: enriched, WBPaper00028802; WBPaper00037950; WBPaper00049334; 2 more
- orai-1: WBPaper00006525; WBPaper00028994 | enriched, WBPaper00026980; WBPaper00029359; WBPaper00040985
- hmit-1.1: WBPaper00038529 | enriched, WBPaper00037950; WBPaper00040985; WBPaper00065841
- ugt-50: WBPaper00024994 | enriched, WBPaper00040985; WBPaper00049334; WBPaper00051039
- E02C12.6: enriched, WBPaper00037950; WBPaper00049334; WBPaper00051245
- smf-1 (NRAMP-like transporter smf-1): WBPaper00035485 | enriched, WBPaper00051039
- cyp-34A9: WBPaper00006525 | enriched, WBPaper00037950; WBPaper00061340
- cpr-5: enriched, WBPaper00026980; WBPaper00037950; WBPaper00040985; 4 more
- cpr-4: WBPaper00051521 | enriched, WBPaper00026980; WBPaper00028802; WBPaper00049334; 3 more
- lro-1: enriched, WBPaper00026980; WBPaper00029359; WBPaper00037950; 5 more
- fos-1: WBPaper00041419 | enriched, WBPaper00046338
- vab-3: WBPaper00029055; WBPaper00042262
- tbb-1: WBPaper00050344
- adk-1: WBPaper00006525 | enriched, WBPaper00026980; WBPaper00037950
- F07A11.5: enriched, WBPaper00037950; WBPaper00040985; WBPaper00049334; 1 more
- ugt-22: enriched, WBPaper00037950; WBPaper00049334; WBPaper00051039; 2 more
- tra-1: WBPaper00006525; WBPaper00005055; WBPaper00055981
- mecr-1: WBPaper00006525 | enriched, WBPaper00026980; WBPaper00029359
- pmp-2: enriched, WBPaper00026980; WBPaper00037950; WBPaper00050990; 2 more | partial, WBPaper00006525
- mef-2: WBPaper00041419 | enriched, WBPaper00040985
- pos-1: enriched, WBPaper00026980 | partial, WBPaper00029055
- ZK185.3 (Glycine N-acyltransferase-like protein): enriched, WBPaper00026980; WBPaper00037950; WBPaper00049334; 2 more
- dlg-1: WBPaper00004983; WBPaper00004510; WBPaper00051293
- tmem-131: WBPaper00059347
- spl-1 (Sphingosine-1-phosphate lyase): WBPaper00005941 | enriched, WBPaper00026980; WBPaper00037950
- T08B1.1 (Major facilitator superfamily (MFS) profile domain-containing protein): enriched, WBPaper00026980; WBPaper00037950; WBPaper00051039; 1 more
- serp-1.1: WBPaper00006525 | enriched, WBPaper00026980; WBPaper00040985; WBPaper00049334; 1 more
- Y82E9BR.3: WBPaper00055359 | enriched, WBPaper00026980; WBPaper00028802; WBPaper00061651
- bcmo-1 (Beta,beta-carotene 9',10'-oxygenase): WBPaper00034663 | enriched, WBPaper00061340
- cul-1: WBPaper00029221
- emr-1: WBPaper00006525 | enriched, WBPaper00026980; WBPaper00029359
- C50B8.5: enriched, WBPaper00037950; WBPaper00040985; WBPaper00050990; 1 more
- mgl-2: enriched, WBPaper00046338 | partial, WBPaper00029055 | uncertain, WBPaper00046658
- F22E5.9: WBPaper00036040
- lron-7: WBPaper00040470 | enriched, WBPaper00026980; WBPaper00028802; WBPaper00037950; 2 more
- pgp-10: WBPaper00006525; WBPaper00024561
- C25F9.10: enriched, WBPaper00037950; WBPaper00050990; WBPaper00051039; 1 more
- ceh-81: WBPaper00006525; WBPaper00046864 | partial, WBPaper00029055
- atf-6: WBPaper00026830 | enriched, WBPaper00037950
- cnc-6: WBPaper00032031
- daf-14: WBPaper00003883
- spp-1: WBPaper00029438 | enriched, WBPaper00026980; WBPaper00028802; WBPaper00037950; 4 more
- C46G7.1: enriched, WBPaper00037950; WBPaper00040985; WBPaper00065841
- sec-10 (Exocyst complex component 5): WBPaper00045906
- dyn-1: WBPaper00003275 | partial, WBPaper00006525; WBPaper00027659
- gcst-1 (Aminomethyltransferase): WBPaper00006525 | enriched, WBPaper00037950; WBPaper00051039; WBPaper00061340
- uggt-1: WBPaper00060116 | enriched, WBPaper00037950
- ugt-23: enriched, WBPaper00026980; WBPaper00037950; WBPaper00051039; 1 more
- Y56A3A.6: enriched, WBPaper00037950; WBPaper00051039; WBPaper00051245
- unc-60: WBPaper00005824
- aqp-11: enriched, WBPaper00026980; WBPaper00037950; WBPaper00050990; 1 more
- nas-39 (Zinc metalloproteinase nas-39): WBPaper00006525; WBPaper00035910 | enriched, WBPaper00029359
- ech-1.2: WBPaper00006525 | enriched, WBPaper00026980; WBPaper00037950; WBPaper00061340
- acdh-11 (Acyl-CoA dehydrogenase family member 11): WBPaper00006525; WBPaper00046830 | enriched, WBPaper00037950
- hasp-1: WBPaper00006194 | enriched, WBPaper00040985
- unc-94: WBPaper00032351; WBPaper00045038
- rig-5: WBPaper00033047
- viro-2: enriched, WBPaper00037950; WBPaper00040985; WBPaper00050990; 2 more
- cyn-16: WBPaper00005232
- dod-22 (CUB-like domain-containing protein): WBPaper00029438 | enriched, WBPaper00026980; WBPaper00037950; WBPaper00050990; 1 more
- tag-180: WBPaper00027747
- lonp-2: WBPaper00005281 | enriched, WBPaper00026980; WBPaper00037950; WBPaper00050990; 2 more
- ins-3: WBPaper00042184 | enriched, WBPaper00050990 | partial, WBPaper00045617
- ZK185.5: enriched, WBPaper00037950; WBPaper00049334; WBPaper00050990; 2 more
- srv-1: WBPaper00006525; WBPaper00053510 | enriched, WBPaper00029359; WBPaper00037950; WBPaper00049334; 1 more
- hacd-1: enriched, WBPaper00026980; WBPaper00028802; WBPaper00037950; 3 more
- frk-1: WBPaper00048523
- pyr-1: WBPaper00031153 | enriched, WBPaper00037950
- R102.4: enriched, WBPaper00026980; WBPaper00037950; WBPaper00049334; 1 more
- wrt-10: WBPaper00026629 | enriched, WBPaper00026980
- spin-3: partial, WBPaper00050558
- vha-19: WBPaper00041266
- gon-14: WBPaper00024213; WBPaper00026963
- W09G3.7: WBPaper00044287 | enriched, WBPaper00050990
- fil-1: WBPaper00033126 | enriched, WBPaper00026980; WBPaper00037950; WBPaper00040985; 1 more
- nfyb-1: WBPaper00060006 | enriched, WBPaper00050990
- D1005.4: enriched, WBPaper00026980; WBPaper00037950; WBPaper00049334; 2 more
- cytb-5.2: WBPaper00053474 | enriched, WBPaper00026980
- H34I24.2: enriched, WBPaper00037950; WBPaper00049334; WBPaper00051039; 1 more
- gpi-1 (Glucose-6-phosphate isomerase): WBPaper00006525 | enriched, WBPaper00029359; WBPaper00040985
- C17C3.1: enriched, WBPaper00026980; WBPaper00040985; WBPaper00061340
- ceh-19: WBPaper00006525; WBPaper00029055 | enriched, WBPaper00040985; WBPaper00046338; WBPaper00050990
- cest-5.2: enriched, WBPaper00037950; WBPaper00049334; WBPaper00050990; 2 more
- F35E12.6 (CUB-like domain-containing protein): enriched, WBPaper00026980; WBPaper00037950; WBPaper00049334; 2 more
- gpd-3: WBPaper00048645 | enriched, WBPaper00051039
- daf-25: WBPaper00037841 | enriched, WBPaper00040985; WBPaper00050990
- iscu-1: WBPaper00060984 | enriched, WBPaper00026980
- ZK228.3: enriched, WBPaper00049334; WBPaper00050990; WBPaper00051039; 1 more
- C28G1.6: enriched, WBPaper00037950; WBPaper00040985; WBPaper00049334; 3 more
- cest-3: enriched, WBPaper00037950; WBPaper00049334; WBPaper00051039; 1 more
- mir-53: WBPaper00032329; WBPaper00036127
- grsp-3: enriched, WBPaper00026980; WBPaper00029359; WBPaper00061340
- F23H11.5 (Deltamethrin resistance protein prag01 domain-containing protein): WBPaper00004823 | enriched, WBPaper00026980
- F19C6.5: enriched, WBPaper00037950; WBPaper00050990; WBPaper00051039; 2 more
- efl-3: WBPaper00041419 | enriched, WBPaper00037950; WBPaper00046338; WBPaper00050990
- fbxa-57: WBPaper00006525 | enriched, WBPaper00037950; WBPaper00050990
- shc-3: enriched, WBPaper00026980; WBPaper00037950; WBPaper00049334; 1 more
- Y49E10.16: enriched, WBPaper00028802; WBPaper00037950; WBPaper00051039
- nhr-69: WBPaper00006412 | enriched, WBPaper00037950; WBPaper00040985; WBPaper00046338; 1 more
- ifc-2: WBPaper00056167; WBPaper00056896; WBPaper00059330 | enriched, WBPaper00026980; WBPaper00040985; WBPaper00051039; 1 more
- F42A10.5: partial, WBPaper00036040
- casy-1: WBPaper00006525; WBPaper00031647; WBPaper00053832
- F35E12.9: enriched, WBPaper00037950; WBPaper00040985; WBPaper00050990; 2 more
- age-1: WBPaper00006525; WBPaper00041188
- C55A6.7: enriched, WBPaper00026980; WBPaper00037950; WBPaper00049334; 2 more
- kin-4: WBPaper00056219
- gst-36: enriched, WBPaper00026980; WBPaper00037950; WBPaper00040985; 1 more
- acr-14: WBPaper00025141; WBPaper00030839
- pod-2: WBPaper00006525; WBPaper00038364; WBPaper00049247; 1 more | enriched, WBPaper00051039
- gtl-1: WBPaper00006525; WBPaper00026597; WBPaper00031896 | enriched, WBPaper00029359; WBPaper00037950; WBPaper00051039
- ugt-33: enriched, WBPaper00049334; WBPaper00061340
- kpc-1: WBPaper00045044 | enriched, WBPaper00040985
- nhr-131: WBPaper00005281 | enriched, WBPaper00051039
- misc-1: WBPaper00038273
- drr-2: WBPaper00036246 | enriched, WBPaper00026980
- apm-1: WBPaper00006525; WBPaper00037733 | enriched, WBPaper00026980; WBPaper00037950; WBPaper00051039
- F53H2.3: WBPaper00027758
- alg-2: WBPaper00040911; WBPaper00065028
- dre-1 (F-box domain-containing protein;F-box protein dre-1): WBPaper00029151 | enriched, WBPaper00029359; WBPaper00040985
- cest-25: enriched, WBPaper00037950; WBPaper00049334; WBPaper00051039; 1 more
- clec-48: enriched, WBPaper00028802; WBPaper00037950; WBPaper00065841
- clc-23: enriched, WBPaper00037950; WBPaper00049334; WBPaper00050990; 2 more
- gcy-28: WBPaper00027174; WBPaper00032215
- sem-5: WBPaper00027119
- ZK512.2: enriched, WBPaper00029359; WBPaper00037950 | partial, WBPaper00006525
- C01G10.9: enriched, WBPaper00026980; WBPaper00037950; WBPaper00050990; 2 more
- eel-1: WBPaper00026667; WBPaper00051148
- atz-1: enriched, WBPaper00029359; WBPaper00037950
- daf-15: WBPaper00024450
- rpl-11.2: WBPaper00006525; WBPaper00024924 | enriched, WBPaper00026980; WBPaper00029359; WBPaper00051039
- clec-265: enriched, WBPaper00026980; WBPaper00037950; WBPaper00040985; 3 more
- skn-1: WBPaper00031617; WBPaper00002044; WBPaper00006024; 1 more | enriched, WBPaper00040985
- fbxa-91: enriched, WBPaper00026980; WBPaper00050990; WBPaper00061340; 1 more
- clp-7: WBPaper00040962
- cbl-1: enriched, WBPaper00037950; WBPaper00050990; WBPaper00051039; 1 more
- tsp-2: enriched, WBPaper00026980; WBPaper00037950; WBPaper00050990; 2 more
- F08B12.4: WBPaper00036040 | enriched, WBPaper00026980; WBPaper00051039
- trx-1: WBPaper00006525; WBPaper00050747 | enriched, WBPaper00029359 | partial, WBPaper00006525; WBPaper00026964; WBPaper00026991
- gldc-1: WBPaper00006525 | enriched, WBPaper00029359; WBPaper00037950; WBPaper00051039
- smoc-1: WBPaper00055882 | enriched, WBPaper00040985
- kin-2: WBPaper00049941 | enriched, WBPaper00051039
- cest-5.1 (Carboxylesterase type B domain-containing protein): enriched, WBPaper00037950; WBPaper00050990; WBPaper00051039; 1 more
- gst-6: enriched, WBPaper00026980; WBPaper00037950; WBPaper00049334; 3 more
- rab-6.1: WBPaper00049258
- nhr-117: WBPaper00042262 | enriched, WBPaper00026980; WBPaper00046338; WBPaper00050990
- cest-2.1: enriched, WBPaper00037950; WBPaper00050990; WBPaper00051039; 1 more
- ddn-1: WBPaper00053550 | enriched, WBPaper00037950; WBPaper00050990
- egl-44: WBPaper00004624; WBPaper00042262; WBPaper00055360 | enriched, WBPaper00026980; WBPaper00051039
- sma-2: enriched, WBPaper00046338; WBPaper00050990; WBPaper00051039
- elo-5: WBPaper00024532; WBPaper00028802 | enriched, WBPaper00026980; WBPaper00028802; WBPaper00037950; 4 more

Identifier: WBbt:0005772
Parent terms: is a organ; part of digestive tract; part of alimentary system
Child terms with annotated genes: intestinal lumen (1); intestinal cell (612); intestinal muscle (930)
